Gene list: cardiac muscle cell action potential involved in contraction
Species: Homo sapiens
Database: Harmonizome dataset GO Biological Process Annotations
Description: An action potential that occurs in a cardiac muscle cell and is involved in its contraction. (Gene Ontology, GO_0086002)
Link: http://amigo.geneontology.org/amigo/term/GO:0086002
Set type: biological process
Association: gene-biological process associations from curated gene annotations
Measurement: association by literature curation

Genes (24):
- ANK2 (ankyrin 2)
- CAV3 (caveolin 3)
- FGF12 (fibroblast growth factor 12)
- GJA1 (gap junction protein alpha 1)
- GJA5 (gap junction protein alpha 5)
- GJC1 (gap junction protein gamma 1)
- GPD1L (glycerol-3-phosphate dehydrogenase 1 like)
- KCNA5 (potassium voltage-gated channel subfamily A member 5)
- KCNE1 (potassium voltage-gated channel subfamily E regulatory subunit 1)
- KCNE2 (potassium voltage-gated channel subfamily E regulatory subunit 2)
- KCNE5 (potassium voltage-gated channel subfamily E regulatory subunit 5)
- KCNH2 (potassium voltage-gated channel subfamily H member 2)
- KCNJ2 (potassium inwardly rectifying channel subfamily J member 2)
- KCNQ1 (potassium voltage-gated channel subfamily Q member 1)
- NEDD4L (NEDD4 like E3 ubiquitin protein ligase)
- NUP155 (nucleoporin 155)
- PKP2 (plakophilin 2)
- RYR2 (ryanodine receptor 2)
- SCN1B (sodium voltage-gated channel beta subunit 1)
- SCN2B (sodium voltage-gated channel beta subunit 2)
- SCN3B (sodium voltage-gated channel beta subunit 3)
- SCN4B (sodium voltage-gated channel beta subunit 4)
- SCN5A (sodium voltage-gated channel alpha subunit 5)
- SNTA1 (syntrophin alpha 1)
